spondyloepiphyseal dysplasia with congenital joint dislocations
Xenopus tropicalis, Alliance of Genome Resources disease annotations

A spondyloepiphyseal dysplasia that is characterized by short stature of prenatal onset, joint dislocations (knees, hips, radial heads), club feet, and limitation of range of motion that can involve all large joints.

Identifier: DOID:0050813
Synonyms: CDMD; chondrodysplasia with multiple dislocations; CHST3-RELATED DISORDER; CHST3-related skeletal dysplasia; HSD; humero-spinal dysostosis
Parent terms: is a physical disorder; is a spondyloepiphyseal dysplasia
Evidence codes: IEA electronic annotation

Associated genes (1):
- chst3 (carbohydrate (chondroitin 6) sulfotransferase 3): implicated via orthology, IEA based on CHST3 (Hsa)
